Human Exc L5 THEMIS RGPD6
Homo sapiens, Enrichr library Allen Brain Atlas 10x scRNA 2021

Set type: marker genes of a cell type
Resource: https://portal.brain-map.org/

Up-regulated or higher (317):
PSMC6, GAS6, ICE2, LOC101927400, MID2, CYB5B, CD2AP, KLHL22, ABCC1, ZNHIT6, ZNF721, SLC18B1, USP37, SELENOF, GLYR1, LOC100506076, PSMB7, CSRNP2, GXYLT1P3, LARP4, SGSM2, GALNT16, TIPRL, CENPW, ZSCAN25,
HECTD2-AS1, LOC101928217, LOC105374493, RPS12, TATDN2, AAGAB, MAK, ACADVL, CDC42BPB, GNA12, HIPK3, LOC101928816, IFT25, CIAO1, TBC1D13, NUP98, ADAM9, FBXO3, HADHB, LOC105377211, CFDP1, VPS37B, CYP4X1, GLDC, LOC101929959,
ACIN1, ANKDD1A, SETD3, TENT4B, LRRC37B, CEP295, HPS5, COX10, UBE2V2, ALG12, ITGAV, FBXW8, GMPS, SLC9D1, TUT7, LOC728323, PMS2P5, PCNT, ZNF420, NUP214, CPNE3, ANKRD20A4P, CEPT1, SLC12A8, DHRS7B,
SIRAL2, UXS1, SLAIN2, ZNF302, SULT1A1, RSBN1, METTL6, CUL2, IFT54, TAF3, PPM1D, NPHP4, FTCDNL1, PARVA, SSR1, ABHD13, SCARA3, UBE2G1, SENP2, EPHB2, NFIC, SCP2, VKORC1L1, CNTRL, EDRF1,
API5, FAM153A, MGC72080, GFM1, CDC50A, RIMKLA, PXYLP1, SMAD4, SNX32, FOXK1, GLIS1, STX3, PRCP, MRPS25, LOC101060026, ANKRD20A5P, TSPOAP1, GLO1, FARP2, RHOT2, FBXO16, GOLGA3, MTO1, GPCPD1, REX1BD,
LOC100996724, GOSR1, LOC105369388, LOC100288974, PEX14, MRPS27, BTBD1, LOC105379252, DYSF, EIF4E, RNPEP, TACC2, CDC16, DCUN1D2, DDX21, DIS3, LMTK1, LOC101928020, SYT12, ABHD12, ZNF785, USP10, TTL, HARS1, TMEM161B,
RCC1L, ZMYM6, GLB1L3, SCAND2P, CKMT1B, TIGAR, SUSD6, SLC7A6, HERC2P2, VWA5B2, TPCN2, TNFRSF21, CAPRIN1, IDE, RAB12, ASPNAT, LOC105375254, LYNX1, MTMR4, NIPA1, CWC22, CRLS1, XYLB, RBM41, ATG16L1,
AGPAT5, NT5C3A, ECHDC1, PARN, GRB2, NPLOC4, ADAM20, CAB39L, ZC3H15, DDX50, NARS1, ZFR2, UAP1, AGPAT3, PARG, PPP4R3A, LOC105369862, YTHDC1, WDR20, PCSK7, LOC105373204, NHLRC2, FAM66D, LRRC40, ALG14,
HM13, LOC105373568, ALAD, FAM95C, TRAPPC10, MEST, PDZD7, PARGP1, RBM17, TUBG2, RELL2, ARHGEF18, ALDH3A2, FH, LOC105378083, PFKFB3, PRMT7, UGGT1, BBS2, C2orf76, UBE2Q2P2, PGM3, ARHGAP27P1, JAKMIP3, MCF2,
DNAI4, MRPL1, CREM, LOC101928095, BORCS5, FBXO38, DROSHA, NAT10, CWF19L2, WAPL, LOC100507387, HDAC3, FAM76A, CTDSPL2, LOC105377132, SLC12A6, MBD2, LINC01060, MTOR, MRPS5, BDNF-AS, MTM1, DELE1, STAM2, KANSL3,
UHMK1, ABCC8, ZNF273, FAM193B, DCTN4, NDUFB6, CNTNAP1, RIMKLB, LOC101928451, HDLBP, ZNF767P, ACADSB, LOC102724580, POLR2J3, EIF4E3, IFNAR2, LOC105374494, LOC105376055, CC2D1A, LRP11, STAU1, CIAO2B, NUP54, SEC23IP, CDKL2,
UQCRB, ANKRD20A1, IL17D, PILRA, ATPAF1, MEAF6, ADCY5, LOC105374168, MSH4, CTTNBP2NL, PPIL3, CIBAR1, SMURF2, SNX1, INTS8, FRA10AC1, NOP58, NXPE3, GNG7, TPR, ZNF664-FAM101A, RIPOR1, CSGALNACT2, TDRP, ACTR1B,
PNMA3, RALA, ILRUN, CPNE1, NAA50, RBBP7, ZNF529-AS1, CHD8, SEMA7A, SCAF4, SMS, LOC105378209, DDX46, CX3CL1, CPO, VTA1, LOC101927056

Down-regulated or lower (6):
- TENM2 (teneurin transmembrane protein 2)
- NSG2 (neuronal vesicle trafficking associated 2)
- SPOCK3 (SPARC (osteonectin), cwcv and kazal like domains proteoglycan 3)
- NTM (neurotrimin)
- PTPRT (protein tyrosine phosphatase receptor type T)
- PIP5K1B (phosphatidylinositol-4-phosphate 5-kinase type 1 beta)
